Organism: Homo sapiens
Source: Harmonizome dataset GO Biological Process Annotations 2025
Set type: biological process
Association: gene-biological process associations from curated gene annotations
Measurement: association by literature curation

Genes (76):
A4GALT ABCA7 ABCD1 ABCD2 ANK2 ANK3 ANO5 ANO6 ARL8B ARV1 BIN1 BIN2 BIN3 CAV3 CAVIN2 CHMP1A CHMP1B CHMP2A CHMP2B CHMP4B CHMP4C CHMP5 CHMP6 CHMP7 CLN3
COL5A1 COLEC12 CR1 CXCR4 DEGS1 DMKN EHD2 EPB41L3 FA2H FLOT1 FNBP1L LOC107985101 MICALL1 MYH9 MYMK MYOF NHERF1 NSF OSBPL2 P2RX7 PACSIN1 PACSIN2 PACSIN3 PLSCR1 PLSCR2
PLSCR3 PLSCR4 PLSCR5 RAB3A RNF103-CHMP3 SERINC2 SERINC3 SERINC5 SERP1 SMPD1 SNX18 SNX33 SNX9 SPTBN1 STX2 STX4 SYT12 SYT7 SYTL4 TLCD1 TLCD2 TRIM72 UGCG VPS4A VPS4B
WHAMM

Set: plasma membrane organization
A process that is carried out at the cellular level which results in the assembly, arrangement of constituent parts, or disassembly of the plasma membrane. (Gene Ontology, GO_0007009)
Link: http://amigo.geneontology.org/amigo/term/GO:0007009
